# bupropion

Organism: Homo sapiens
Source: DrugCentral

Targets (10):
- ADRA1A (adrenoceptor alpha 1A): pKi 4.796; gpcr
- CHRNA3 (cholinergic receptor nicotinic alpha 3 subunit): pIC50 5.74; ion channel
- CHRNA7 (cholinergic receptor nicotinic alpha 7 subunit): pIC50 4.3; ion channel
- CHRNB2 (cholinergic receptor nicotinic beta 2 subunit): pIC50 6; ion channel
- CHRNB4 (cholinergic receptor nicotinic beta 4 subunit): pIC50 5.74; ion channel
- CYP2C19 (cytochrome P450 family 2 subfamily C member 19): pIC50 5.699; enzyme
- CYP2D6 (cytochrome P450 family 2 subfamily D member 6 (gene/pseudogene)): enzyme
- SLC6A2 (solute carrier family 6 member 2): inhibitor; mechanism of action; pKi 5.16; transporter
- SLC6A3 (solute carrier family 6 member 3): inhibitor; mechanism of action; pKd 6.28; transporter
- SLC6A4 (solute carrier family 6 member 4): pKd 5.04; transporter
